# TRMT13 (tRNA methyltransferase 13)

Organism: Homo sapiens
Source: TransmiR v3, ChIP-seq

Level 1: binding at a predicted promoter (5):
hsa-mir-6724-3, hsa-mir-12136, hsa-mir-3648-1, hsa-mir-6724-1, hsa-mir-10401
